Gene list: Rhinovirus C protein 2C
Species: Homo sapiens
Database: Enrichr library Virus-Host PPI P-HIPSTer 2020
Set type: human proteins that interact, or are predicted to interact, with a virus or viral protein
Resource: http://phipster.org/

Genes (21):
ATM, BAG3, FN1, GRB2, NOTCH1, NPM1, SFN, SRC, STAT1, TAP2, TERF1, TERF2, TK1, VCP, YME1L1, YWHAB, YWHAE, YWHAG, YWHAH, YWHAQ, YWHAZ
